Organism: Homo sapiens
Source: ChEA3, Enrichr query co-occurrence library
Content: the 300 genes that most often appear with the factor in gene lists submitted for enrichment analysis

Co-occurring genes (297):
TINAGL1, GDF15, AURKB, ATF3, HOOK2, JUNB, PXDN, FOXC2, OSER1, CXCL10, PTP4A3, MRTFA, GATA2, HOXB3, FOS, MAFB, BHLHE40, DLEC1, PGF, VSIG2, EGR2, HOXB2, RUNX1, DLX2, HIC1,
HOXD8, MSX1, HOXB5, HOXD10, NR2F2, NR5A1, SOX18, HOXC6, GBX2, MECOM, JUN, EGR1, TBX2, GATA3, CPA4, PITX2, FOXC1, EN2, FOSB, TBX1, NCOA3, SERPINB8, NR2F1, TBX3, SOX7,
FZD2, KLF4, CDKN2A, MOCOS, GATA4, GATA6, COLEC11, IRF8, HOXA5, HLX, PRKCSH, NPR1, ADM, DLX1, MELTF, COL1A1, PLPPR3, FOXF2, TGFBI, HECA, HSPB1, VGF, PCDHGA5, IGF2, IGFBP2,
CHD6, FZD9, TLX2, NPPC, WT1, TCF21, CDKN1A, EFNA2, HEY1, PDGFRA, DHX8, PCDHB16, MMP25, ESPN, IRF7, BARX1, BCL3, HOXD11, ONECUT2, OTX1, HOXB7, HOXB6, LHX9, LHX2, CACNA1A,
GC, C1QTNF1, PITX1, HOXB8, FOXQ1, MSX2, HOXC8, TAL1, TWIST1, HOXC4, LGALSL, FOSL1, FLT1, FOSL2, PPARG, HOXA13, MEIS1, SLC16A3, MYC, NR4A1, HOXD9, SHOX2, SLC6A2, TRPM2, FOXA1,
KDELR3, EPAS1, PHLDA2, IRF4, GDNF, CREB3L1, FLI1, RUNX2, ALX4, FOXD1, EGR3, NR5A2, SOX17, CEBPB, LYL1, DLX3, COL5A1, FOXA2, FBF1, DUSP4, KLF2, ESAM, NR4A2, HOOK1, MNX1,
HOXB9, HOXC9, SERPINE1, GFI1, FOXD2, DLK1, SMIM29, LHX6, THBS1, PLAU, GATD3, NGFR, KAZALD1, DHRS3, MLXIPL, HOXA10, TIMP3, HOXC10, LPAR1, EN1, TBX15, LEF1, FADS1, BMP4, CEBPA,
ICAM1, HOXA7, ALDH1A3, RUNX3, TNFRSF25, FSCN1, HOXA9, PKN1, ESR1, TRIM47, PRDM16, DYSF, DPYSL2, PRDM1, DLX4, HOXC13, CYP1B1, HHAT, IGFBP5, COL18A1, DDIT4, SOX4, F2R, MSC, HOXA2,
ISL2, PDLIM4, HHEX, DDR2, LMX1B, ADAM12, CCND1, POPDC1, HBEGF, EMX2, FANCA, TGFB1, NFATC1, SHE, ZNF467, RGS10, EOMES, ID2, ADAMTSL4, EBF4, CPXM1, LHX1, RHOJ, LTBP3, FBN1,
SMAD6, CSTB, TBX4, HSPA2, HFE, SNAI2, PAX6, CDX2, EMX1, ANPEP, CRACR2B, ZFHX3, MT2A, ATP2A3, VDR, CEBPD, ISG20, POU2F2, MEIS2, THBD, SNAI1, CRABP2, ATOH8, RAB34, ALDH1A2,
OBSCN, WNK4, POU4F1, ERG, CD44, IRF5, NFIA, MXRA8, APOE, HMGA2, CELSR1, C1QTNF6, TNFRSF12A, RARA, ETV4, GSC, OSR2, SIM2, ANGPTL4, OSGIN1, PTGS1, DDOST, CADPS2, RRAD, LGALS3,
DUSP12, LOX, ITM2C, LRIG1, E2F2, SERINC2, WNT6, ID3, EBF3, CYP1A1, SGK1, DUSP6, WNT10A, ID1, LOXL2, ANK1, STC2, CCL2, ARTN, CHAC1, WNT2B, EMILIN1

Transcription factor: LBX2 (ladybird homeobox 2)
